Organism: Homo sapiens
Source: Harmonizome dataset ENCODE Transcription Factor Binding Site Profiles
Set type: transcription factor binding site profile
Association: gene-transcription factor binding site profile associations by binding of transcription factor near transcription start site of gene in cell line
Measurement: transcription factor DNA-binding by ChIP-seq

Genes (2163):
A2ML1, AA06, AAA1, AAAS, AACS, AAGAB, AAK1, AAMDC, AANAT, AARS1, AARS2, AARSD1, AASDH, AASDHPPT, ABCA11P, ABCA2, ABCA5, ABCA6, ABCA7, ABCA9, ABCB4, ABCB8, ABCC1, ABCC10, ABCC11,
ABCC13, ABCC5, ABCC8, ABCD1, ABCD2, ABCD3, ABCD4, ABCE1, ABCG2, ABHD1, ABHD12, ABHD14A, ABHD14A-ACY1, ABHD14B, ABHD15, ABHD17A, ABHD17B, ABHD2, ABHD3, ABHD5, ABI1, ABI2, ABI3BP, ABL1, ABL2,
ABLIM2, ABR, ABRACL, ABT1, ACAA1, ACAD11, ACAD8, ACAD9, ACADM, ACADVL, ACAP1, ACAP2, ACAP3, ACAT1, ACAT2, ACBD3, ACBD4, ACBD5, ACBD6, ACE, ACER2, ACER3, ACHE, ACIN1, ACO2,
ACOT11, ACOT13, ACOX1, ACOX2, ACOX3, ACP2, ACR, ACSBG1, ACSF2, ACSF3, ACSL1, ACSL3, ACSL4, ACSL6, ACSM1, ACSM3, ACSS1, ACSS2, ACTA2, ACTB, ACTC1, ACTG1, ACTL6A, ACTMAP, ACTN1,
ACTN3, ACTN4, ACTR1A, ACTR1B, ACTR2, ACTR3, ACTR3C, ACTR5, ACTR8, ACTRT3, ACVR1, ACVR1B, ACVR2B, ACY1, ACYP1, ACYP2, ADA, ADAD1, ADAM10, ADAM11, ADAM17, ADAM19, ADAM21P1, ADAM22, ADAM33,
ADAM9, ADAMTS1, ADAMTS10, ADAMTS15, ADAMTS18, ADAMTS3, ADAMTS4, ADAMTS6, ADAMTSL2, ADAMTSL4, ADAP2, ADAR, ADARB2-AS1, ADAT1, ADAT2, ADCK1, ADCK5, ADCY1, ADCY3, ADCY6, ADD1, ADD3, ADGRA3, ADGRB2, ADGRD1,
ADGRE2, ADGRE4P, ADGRE5, ADGRF1, ADGRF3, ADGRF5, ADGRG3, ADGRG5, ADGRG7, ADGRL1, ADH5, ADH7, ADI1, ADISSP, ADK, ADNP2, ADO, ADORA2A, ADPGK, ADPRS, ADRB2, ADSL, ADSS1, ADSS2, AEBP2,
AEN, AFF1, AFF3, AFF4, AFG3L1P, AFG3L2, AFMID, AFP, AGA, AGAP3, AGBL2, AGBL5, AGFG2, AGGF1, AGK, AGL, AGO1, AGO3, AGO4, AGPAT2, AGPAT3, AGPAT5, AGPS, AGR2, AGRN,
AGTPBP1, AGTRAP, AGXT2, AHCY, AHCYL1, AHCYL2, AHDC1, AHNAK, AHSA1, AHSA2P, AHSP, AIDA, AIFM1, AIFM3, AIG1, AIMP1, AIP, AIPL1, AJAP1, AJM1, AJUBA, AK5, AK8, AK9, AKAP10,
AKAP11, AKAP12, AKAP3, AKAP5, AKAP7, AKAP8, AKAP8L, AKIP1, AKIRIN1, AKIRIN2, AKNAD1, AKR1B1, AKR1B10, AKR1C2, AKR1C3, AKR1D1, AKR1E2, AKR7A2, AKT1S1, AKT2, AKTIP, ALAD, ALAS1, ALCAM, ALDH16A1,
ALDH18A1, ALDH1B1, ALDH5A1, ALDH6A1, ALDH7A1, ALG1, ALG10, ALG13, ALG14, ALG3, ALG5, ALG6, ALG8, ALG9, ALKBH1, ALKBH2, ALKBH3, ALKBH4, ALKBH5, ALKBH7, ALMS1, ALOX15, ALOX5, ALPL, ALS2CL,
ALYREF, AMACR, AMBN, AMD1, AMDHD1, AMELY, AMFR, AMIGO1, AMIGO2, AMN1, AMOT, AMOTL2, AMPH, AMTN, AMZ2, ANAPC10, ANAPC11, ANAPC13, ANAPC15, ANAPC16, ANAPC2, ANAPC4, ANAPC7, ANGEL1, ANGEL2,
ANGPT1, ANGPT2, ANGPT4, ANGPTL5, ANGPTL8, ANK2, ANKDD1A, ANKFY1, ANKH, ANKHD1, ANKHD1-EIF4EBP3, ANKIB1, ANKMY2, ANKRD10, ANKRD12, ANKRD13A, ANKRD13B, ANKRD13C, ANKRD13D, ANKRD16, ANKRD17, ANKRD24, ANKRD26, ANKRD27, ANKRD28,
ANKRD29, ANKRD31, ANKRD33B, ANKRD34C, ANKRD37, ANKRD39, ANKRD40, ANKRD42, ANKRD49, ANKRD50, ANKRD52, ANKRD54, ANKS1A, ANKS3, ANKZF1, ANLN, ANO10, ANO6, ANO8, ANP32B, ANP32CP, ANP32E, ANPEP, ANTXR2, ANTXRL,
ANXA11, ANXA2, ANXA2R, ANXA4, ANXA5, ANXA6, ANXA7, AOC3, AOC4P, AP1AR, AP1B1, AP1G1, AP1G2, AP1M1, AP1S1, AP1S3, AP2B1, AP2S1, AP3B1, AP3B2, AP3M1, AP3M2, AP3S1, AP3S2, AP4B1,
AP4E1, AP4S1, AP5S1, AP5Z1, APAF1, APBA2, APBB1IP, APC2, APEX1, APEX2, APH1A, APH1B, API5, APIP, APLF, APLN, APLP1, APLP2, APMAP, APOA1, APOA2, APOBEC1, APOBEC3A, APOBEC3G, APOBEC3H,
APOBR, APOC1, APOC1P1, APOL1, APOL4, APOL6, APOM, APOOL, APPBP2, APPL1, APRT, APTX, AQP3, AQP7, AQR, ARAP1, ARAP2, ARCN1, AREL1, ARF1, ARF4, ARF5, ARF6, ARFGAP2, ARFGAP3,
ARFGEF2, ARFIP2, ARGFX, ARGLU1, ARHGAP1, ARHGAP10, ARHGAP12, ARHGAP15, ARHGAP17, ARHGAP19, ARHGAP19-SLIT1, ARHGAP21, ARHGAP22, ARHGAP23, ARHGAP24, ARHGAP25, ARHGAP26, ARHGAP29, ARHGAP30, ARHGAP31, ARHGAP32, ARHGAP4, ARHGAP40, ARHGAP42, ARHGAP5,
ARHGAP5-AS1, ARHGDIA, ARHGDIB, ARHGEF1, ARHGEF16, ARHGEF18, ARHGEF19, ARHGEF2, ARHGEF26, ARHGEF26-AS1, ARHGEF33, ARHGEF37, ARHGEF38, ARHGEF39, ARHGEF6, ARHGEF7, ARID1A, ARID1B, ARID2, ARID3A, ARID3B, ARID4A, ARID4B, ARID5B, ARIH2,
ARIH2OS, ARK2N, ARL1, ARL14, ARL14EP, ARL16, ARL2, ARL2-SNX15, ARL2BP, ARL3, ARL4C, ARL4D, ARL5A, ARL5B, ARL6, ARL6IP1, ARL6IP4, ARL6IP6, ARL8A, ARL8B, ARMC1, ARMC10, ARMC2, ARMC5, ARMC7,
ARMC8, ARMC9, ARMCX1, ARMCX2, ARMCX3, ARMCX4, ARMH1, ARMH3, ARMS2, ARNT, ARPC1A, ARPC2, ARPC3, ARPC4, ARPC4-TTLL3, ARPC5L, ARPP19, ARPP21, ARRB1, ARRDC1, ARRDC1-AS1, ARRDC2, ARRDC3, ARSA, ARSF,
ART1, ARV1, ARVCF, ASAH1, ASAH2, ASAP2, ASB1, ASB13, ASB14, ASB15, ASB3, ASB5, ASB7, ASB8, ASCC1, ASCC2, ASCC3, ASCL2, ASF1A, ASF1B, ASGR1, ASGR2, ASH1L, ASH2L, ASIC1,
ASIC4, ASNSD1, ASPH, ASPHD1, ASPM, ASPSCR1, ASRGL1, ASTE1, ASTN2, ASXL1, ASXL2, ATAD1, ATAD2, ATAD2B, ATAD3A, ATAD5, ATCAY, ATE1, ATF1, ATF5, ATF6, ATF7IP, ATF7IP2, ATG10, ATG12,
ATG13, ATG16L1, ATG2A, ATG3, ATG4A, ATG4B, ATG4C, ATG4D, ATG5, ATG9A, ATG9B, ATIC, ATL1, ATL3, ATM, ATOH1, ATOH7, ATP11B, ATP13A1, ATP13A4, ATP1A1-AS1, ATP1A3, ATP1B2, ATP2A2, ATP2A3,
ATP2B3, ATP4A, ATP5F1A, ATP5F1B, ATP5IF1, ATP5MC2, ATP5MC3, ATP5ME, ATP5MF, ATP5MF-PTCD1, ATP5MG, ATP5PB, ATP5PF, ATP5PO, ATP6V0A1, ATP6V0A2, ATP6V0A4, ATP6V0B, ATP6V0C, ATP6V0CP3, ATP6V0D1, ATP6V0E1, ATP6V0E2, ATP6V1A, ATP6V1B2,
ATP6V1C1, ATP6V1C2, ATP6V1D, ATP6V1E1, ATP6V1F, ATP6V1H, ATP8A1, ATP8B1, ATP8B2, ATP8B5P, ATPAF2, ATR, ATRAID, ATRNL1, ATRX, ATXN1, ATXN10, ATXN1L, ATXN2, ATXN2L, ATXN7, ATXN7L3B, AUNIP, AUP1, AURKAIP1,
AURKB, AUTS2, AVEN, AVL9, AVPI1, AVPR2, AWAT1, AXDND1, AXIN2, AXL, AZGP1, AZI2, AZIN1, AZIN2, B2M, B3GALNT2, B3GALT6, B3GAT1, B3GNT2, B4GALNT4, B4GALT2, B4GALT4, B4GALT5, B4GALT6, B4GALT7,
B9D2, BABAM1, BABAM2, BACC1, BACE1, BACH2, BAD, BAG3, BAG4, BAG5, BAGE, BAGE2, BAGE3, BAGE4, BAGE5, BAIAP2, BAIAP3, BAMBI, BANF1, BANP, BAP1, BARD1, BARX1, BAX, BAZ1A,
BAZ1B, BAZ2A, BAZ2B, BBIP1, BBLN, BBOF1, BBS1, BBS10, BBS12, BBS4, BBS9, BBX, BCAP29, BCAP31, BCAR1, BCAS2, BCAS4, BCAT1, BCAT2, BCCIP, BCDIN3D, BCL2, BCL2L1, BCL2L11, BCL2L12,
BCL2L13, BCL2L14, BCL2L2, BCL2L2-PABPN1, BCL3, BCL6B, BCL7B, BCL9, BCO1, BCORP1, BCRP2, BCS1L, BDKRB1, BDNF-AS, BEGAIN, BEND3, BEND5, BEND6, BEST1, BET1, BET1L, BEX4, BFAR, BFSP2, BHLHE23,
BHLHE40, BICD1, BICD2, BICDL1, BICDL2, BID, BIK, BIRC2, BIRC3, BIRC6, BIRC8, BIVM, BKGD, BLCAP, BLM, BLMH, BLOC1S1, BLOC1S1-RDH5, BLOC1S3, BLOC1S4, BLOC1S6, BLVRA, BLZF1, BMAL1, BMAL2,
BMERB1, BMF, BMI1, BMP15, BMP2K, BMP3, BMP5, BMPR1A, BMPR1B, BMPR2, BMS1, BMS1P4, BNC1, BNC2, BNIP3L, BOC, BOLA3, BOLA3-DT, BORA, BORCS6, BORCS7, BORCS7-ASMT, BPGM, BPHL, BPI,
BPIFC, BPTF, BRAF, BRCA1, BRCC3, BRD1, BRD3, BRD8, BRD9, BRDT, BRF1, BRF2, BRI3BP, BRIP1, BRIX1, BRK1, BRME1, BRMS1L, BROX, BRPF1, BRPF3, BRS3, BRSK1, BRWD1-AS1, BRWD3,
BSDC1, BSG, BSPH1, BSPRY, BST2, BTAF1, BTBD1, BTBD10, BTBD3, BTBD6, BTBD8, BTBD9, BTC, BTF3L4, BTG1, BTG3, BTK, BTLA, BTN2A1, BTN3A2, BTNL8, BUB1, BUB1B, BUD31, BYSL,
BZW2, C10orf55, C10orf88, C10orf95, C11orf40, C11ORF48, C11orf58, C11orf71, C12orf42, C12orf57, C12orf60, C14orf119, C14orf93, C15orf40, C15orf61, C16orf46, C16orf54, C16orf89, C16orf96, C17orf100, C17orf58, C17orf75, C18ORF21, C18orf54, C19orf25,
C19orf47, C19orf48P, C19orf53, C1D, C1GALT1, C1orf159, C1orf162, C1orf174, C1orf21, C1orf216, C1orf220, C1orf50, C1orf53, C1orf54, C1orf56, C1orf87, C1QBP, C1QL1, C1QTNF1, C1QTNF2, C1R, C1RL, C1RL-AS1, C20orf141, C20orf144,
C20orf202, C20orf96, C21orf58, C21orf91, C22orf23, C22orf39, C22orf46P, C2CD2, C2CD3, C2CD4C, C2CD5, C2orf15, C2orf42, C2orf66, C2orf68, C2orf76, C2orf80, C3AR1, C3orf36, C3orf38, C4orf17, C4orf36, C4orf46, C4orf51, C5orf15,
C5orf24, C5orf34, C5orf52, C6orf120, C6orf132, C6orf52, C6orf62, C6orf89, C7, C7orf25, C8A, C8orf44, C8orf44-SGK3, C8orf76, C8orf82, C9orf163, C9orf40, C9orf50, C9orf72, C9orf78, C9orf85, CA11, CA12, CA13, CA14,
CA5BP1, CA8, CAAP1, CAB39, CAB39L, CABLES1, CABLES2, CABP1, CABS1, CACNA2D3, CACNB3, CACNB4, CACNG3, CACNG8, CACTIN, CACUL1, CAD, CADM4, CAGE1, CAHM, CALB2, CALCOCO2, CALM3, CALML5, CALR,
CALU, CAMK1, CAMK1D, CAMK2A, CAMK2G, CAMKK1, CAMKK2, CAMKMT, CAMLG, CAMSAP1, CAMSAP2, CAMTA1, CAMTA2, CAND1, CAND2, CANX, CAP1, CAP2, CAPN1, CAPN10, CAPN11, CAPN2, CAPN5, CAPN7, CAPNS1,
CAPNS2, CAPRIN2, CAPS2, CAPZA1, CAPZA3, CARD14, CARD19, CARD6, CARD8, CARINH, CARS2, CASC15, CASC3, CASK, CASKIN1, CASKIN2, CASP10, CASP14, CASP2, CASP3, CASP4, CASP6, CASP8, CASP9, CAST,
CAT, CATSPERD, CBARP, CBFB, CBLB, CBLL1, CBR3, CBR4, CBX1, CBX2, CBX3, CBX3P2, CBX4, CBX5, CBX7, CBY1, CC2D1A, CC2D1B, CC2D2B, CCAR1, CCDC102A, CCDC102B, CCDC107, CCDC116, CCDC117,
CCDC122, CCDC124, CCDC126, CCDC127, CCDC134, CCDC136, CCDC138, CCDC141, CCDC142, CCDC144BP, CCDC149, CCDC150, CCDC157, CCDC159, CCDC162P, CCDC169, CCDC169-SOHLH2, CCDC171, CCDC175, CCDC18, CCDC180, CCDC181, CCDC24, CCDC25, CCDC32,
CCDC34, CCDC38, CCDC39, CCDC40, CCDC42, CCDC43, CCDC47, CCDC51, CCDC59, CCDC6, CCDC7, CCDC71L, CCDC74B, CCDC77, CCDC78, CCDC82, CCDC85B, CCDC88A, CCDC88C, CCDC9, CCDC90B, CCDC92, CCDC97, CCER1, CCIN,
CCKAR, CCL1, CCL15, CCL16, CCL17, CCL20, CCL21, CCL22, CCL23, CCL24, CCL26, CCL27, CCL3, CCL5, CCL7, CCM2L, CCN2, CCNA2, CCNB1, CCNB1IP1, CCNC, CCND3, CCNDBP1, CCNE2, CCNI,
CCNJ, CCNK, CCNL1, CCNL2, CCNT1, CCNT2, CCNYL1, CCP110, CCPG1, CCR10, CCR2, CCRL2, CCSAP, CCT2, CCT3, CCT4, CCT5, CCT6A2P, CCT7, CCT8, CD109, CD160, CD163, CD163L1, CD164,
CD1A, CD1B, CD1D, CD1E, CD209, CD22, CD24, CD244, CD247, CD248, CD274, CD276, CD2AP, CD2BP2, CD300A, CD300E, CD300LF, CD300LG, CD320, CD3D, CD3E, CD3G, CD4, CD40LG, CD47,
CD48, CD55, CD63, CD69, CD7, CD70, CD72, CD84, CD8A, CD96, CD99L2, CD99P1, CDADC1, CDC123, CDC14A, CDC14B, CDC20, CDC20B, CDC23, CDC25A, CDC25B, CDC25C, CDC26, CDC27, CDC34,
CDC37, CDC40, CDC42, CDC42BPG, CDC42EP2, CDC42EP3, CDC42EP4, CDC42EP5, CDC42SE1, CDC42SE2, CDC45, CDC6, CDC7, CDC73, CDCA2, CDCA3, CDCA4, CDCA5, CDCA7, CDCA7L, CDH12, CDH15, CDH17, CDH2, CDH20,
CDH24, CDH5, CDHR2, CDHR4, CDIPT, CDK10, CDK12, CDK13, CDK16, CDK17, CDK19, CDK2AP2, CDK4, CDK5, CDK5RAP1, CDK5RAP2, CDK5RAP3, CDK6, CDK7, CDKAL1, CDKL1, CDKL4, CDKL5, CDKN1A, CDKN2A,
CDKN2AIP, CDKN2B-AS1, CDKN2C, CDKN2D, CDKN3, CDON, CDPF1, CDR2, CDR2L, CDS2, CDT1, CDV3, CDX2, CEACAM1, CEACAM16, CEACAM18, CEACAM20, CEACAM4, CEACAM5, CEBPB, CECR7, CELSR2, CEMP1, CENATAC, CENPA,
CENPBD1P, CENPC, CENPF, CENPH, CENPK, CENPL, CENPM, CENPO, CENPP, CENPQ, CENPS, CENPS-CORT, CENPT, CENPU, CENPV, CENPW, CEP112, CEP120, CEP126, CEP131, CEP162, CEP164, CEP170, CEP19, CEP192,
CEP250, CEP290, CEP41, CEP44, CEP57, CEP57L1, CEP63, CEP68, CEP70, CEP76, CEP78, CEP83, CEP85, CEP85L, CEP95, CEP97, CEPT1, CER1, CERK, CERKL, CERS2, CERS5, CERS6, CERT1, CES2,
CES3, CES5A, CETN3, CETN4P, CFAP119, CFAP161, CFAP20, CFAP206, CFAP210, CFAP263, CFAP276, CFAP298, CFAP36, CFAP410, CFAP418, CFAP52, CFAP57, CFAP68, CFAP95, CFD, CFDP1, CFI, CFL1P1, CFL2, CFLAR,
CGB7, CGGBP1, CGN, CGREF1, CHAC2, CHAF1A, CHAMP1, CHAT, CHCHD10, CHCHD2, CHCHD4, CHCHD6, CHCHD7, CHD1, CHD1L, CHD3, CHD4, CHD7, CHD8, CHD9, CHEK1, CHEK2, CHERP, CHIC2, CHKB,
CHKB-CPT1B, CHM, CHMP2B, CHMP3, CHMP4A, CHMP4B, CHMP4C, CHMP6, CHN1, CHN2, CHORDC1, CHP1, CHP2, CHPF, CHRAC1, CHRM4, CHRNA2, CHRNA3, CHRNA5, CHRNA7, CHRNA9, CHRNB1, CHRNB2, CHRNE, CHST11,
CHST12, CHST13, CHST15, CHST2, CHST7, CHSY1, CHTF8, CHTOP, CHUK, CIART, CIB1, CIB2, CIC, CIDEC, CIDECP1, CIMIP1, CIMIP6, CINP, CIRSR, CISD1, CISD2, CISH, CIT, CIZ1, CKAP2,
CKAP4, CKAP5, CKLF, CKLF-CMTM1, CKS1B, CKS2, CLASP2, CLASRP, CLCN2, CLCN3, CLCN6, CLCN7, CLCNKB, CLDN1, CLDN12, CLDN14, CLDN16, CLDN22, CLDN24, CLDN25, CLDND2, CLEC12B, CLEC14A, CLEC16A, CLEC2A,
CLEC2B, CLEC4E, CLEC4GP1, CLEC6A, CLEC9A, CLGN, CLHC1, CLIC2, CLIC3, CLIC4, CLIC6, CLINT1, CLIP1, CLIP2, CLIP4, CLK1, CLK2, CLK3, CLN3, CLN5, CLNS1A, CLOCK, CLPB, CLPP, CLPTM1,
CLRN1, CLRN1-AS1, CLRN2, CLSPN, CLSTN1, CLSTN3, CLTA, CLTB, CLTC, CLTCL1, CLUHP3, CLUL1, CLYBL, CMA1, CMAHP, CMAS, CMC4, CMIP, CMPK1, CMPK2, CMTM2, CMTM3, CMTM6, CMTM7, CMTM8,
CMTR1, CNBD2, CNBP, CNEP1R1, CNGA2, CNGA3, CNGA4, CNIH1, CNIH3, CNIH4, CNKSR2, CNN2, CNNM2, CNNM3, CNOT1, CNOT10, CNOT11, CNOT2, CNOT4, CNOT6, CNOT6L, CNOT8, CNP, CNPPD1, CNPY2,
CNPY3, CNPY4, CNR2, CNST, CNTLN, CNTNAP1, CNTNAP4, CNTROB, COA1, COA4, COA5, COA6, COA7, COA8, COBLL1, COG1, COG3, COG4, COG5, COG7, COG8, COIL, COL1A2, COL26A1, COL27A1,
COL2A1, COL4A5, COL4A6, COL5A2, COL6A4P1, COL6A4P2, COL6A5, COL6A6, COL8A1, COL9A2, COLGALT2, COMMD1, COMMD10, COMMD2, COMMD3, COMMD3-BMI1, COMMD4, COMMD5, COMMD7, COMMD8, COMT, COPA, COPE, COPG1, COPG2,
COPRS, COPS2, COPS3, COPS4, COPS5, COPS6, COPS7A, COPS7B, COPS8, COPZ1, COQ10A, COQ10B, COQ3, COQ4, COQ5, COQ6, COQ8A, COQ8B, CORIN, CORO1A, CORO1C, CORO2B, CORO6, COTL1, COX11,
COX15, COX16, COX18, COX19, COX20, COX5A, COX5B, COX6A2, COX6C, COX7A2L, COX7B, COX7C, COX8A, CP, CPA1, CPA3, CPA5, CPA6, CPB2, CPD, CPE, CPEB3, CPED1, CPLANE1, CPLX3,
CPM, CPNE1, CPNE2, CPNE5, CPOX, CPPED1, CPS1, CPSF1, CPSF2, CPSF3, CPSF6, CPSF7, CPT1A, CPVL, CR1, CR2, CRACR2A, CRACR2B, CRADD, CRAMP1, CRAT, CRB1, CRBN, CREB3, CREB3L2,
CREB3L4, CREB5, CREBRF, CREG1, CREG2, CRELD1, CREM, CRIP1, CRIPT, CRISPLD1, CRK, CRKL, CRLF3, CROCC, CROT, CRTAP, CRTC1, CRTC2, CRTC3, CRX, CRY2, CRYBA4, CRYBB1, CRYBB2, CRYBG1,
CRYGA, CRYL1, CRYZL1, CSAD, CSDC2, CSDE1, CSE1L, CSF2RA, CSF3R, CSNK1A1, CSNK1E, CSNK1G2, CSNK2A1, CSNK2A2, CSNK2A3, CSPG4, CSPG5, CSPP1, CSRNP2, CSRP1, CSRP3, CST9, CST9L, CSTA, CSTB,
CSTF2, CSTF2T, CSTF3, CSTPP1, CTBP2, CTBS, CTC1, CTCF, CTDNEP1, CTDP1, CTDSP1, CTDSPL2, CTIF, CTLA4, CTNNA3, CTNNAL1, CTNNBIP1, CTPS1, CTPS2, CTR9, CTSA, CTSB, CTSC, CTSG, CTSO,
CTTN, CTTNBP2, CTU2, CTXN3, CUL2, CUL3, CUL4A, CUL5, CUTC, CUX1, CWC15, CWC22, CWC25, CWC27, CWF19L2, CX3CL1, CXCL1, CXCL11, CXCL16, CXCL17, CXCL3, CXCL9, CXCR1, CXCR2, CXCR2P1,
CXCR3, CXCR6, CXorf65, CXXC4, CXXC5, CYB561A3, CYB561D2, CYB5B, CYB5D1, CYB5D2, CYB5R5, CYBA, CYBC1, CYBRD1, CYC1, CYFIP1, CYFIP2, CYP1A1, CYP1A2, CYP20A1, CYP26A1, CYP2B6, CYP2B7P, CYP2C19, CYP2F1,
CYP2G1P, CYP2R1, CYP2S1, CYP39A1, CYP3A5, CYP4B1, CYP4F11, CYP4F24P, CYP4F3, CYP4F8, CYP4V2, CYP4X1, CYP4Z1, CYP51A1, CYP7A1, CYP8B1, CYREN, CYS1, CYSTM1, CYTH1, CYTH3, CYTL1, CZIB, D2HGDH, DACH1,
DACT3, DAG1, DAGLA, DAGLB, DALRD3, DANCR, DAOA, DAP, DAP3, DAPK1, DAPL1, DARS1, DARS2, DAZAP2, DBF4, DBF4B, DBI, DBIL5P, DBN1, DBNDD2, DBNL, DBP, DCAF10, DCAF11, DCAF12,
DCAF13, DCAF17, DCAF5, DCAF6, DCAF7, DCAKD, DCBLD2, DCD, DCDC1, DCK, DCLK3, DCLRE1B, DCLRE1C, DCN, DCP2, DCPH1, DCPS, DCT, DCTD, DCTN1, DCTN2, DCTN4, DCTN5, DCTN6, DCUN1D2,
DCUN1D3, DCUN1D4, DCUN1D5, DCXR, DDAH1, DDB1, DDB2, DDHD1, DDHD2, DDI2, DDIT3, DDIT4, DDN, DDOST, DDR2, DDX1, DDX11, DDX17, DDX18, DDX19A, DDX19B, DDX20, DDX21, DDX23, DDX27,
DDX28, DDX31, DDX39A, DDX39B, DDX3X, DDX3Y, DDX41, DDX42, DDX46, DDX47, DDX49, DDX5, DDX50, DDX54, DDX55, DDX59, DDX6, DDX60, DEAF1, DECR1, DEDD2, DEF6, DEF8, DEFA4, DEFA6,
DEFB116, DEFB121, DEFB123, DEFB125, DEFB128, DEFB132, DEGS1, DEK, DENND1B, DENND1C, DENND2A, DENND2D, DENND3, DENND4A, DENND4B, DENND5A, DENND6A, DENND6B, DEPDC1, DEPDC1B, DEPDC5, DEPDC7, DEPTOR, DERA, DERL2,
DESI2, DET1, DEXI, DFFA, DGAT2, DGCR2, DGCR5, DGCR6, DGCR8, DGKA, DGKZ, DGLUCY, DGUOK, DHCR24, DHDDS, DHDH, DHFR, DHPS, DHRS11, DHRS13, DHRS3, DHRS4, DHRS4-AS1, DHRS7C, DHRS9,
DHRSX, DHX15, DHX29, DHX30, DHX32, DHX34, DHX35, DHX36, DHX37, DHX38, DHX40, DHX8, DHX9, DIABLO, DIAPH2, DIAPH3, DIDO1, DIMT1, DIP2A, DIP2B, DIS3, DIS3L, DIS3L2, DISC1, DISP1,
DIXDC1, DKC1, DKFZP434A062, DKK4, DKKL1, DLAT, DLC1, DLEC1, DLEU1, DLEU2, DLEU7, DLG2, DLG4, DLG5, DLGAP4, DLGAP5, DLK2, DLL3, DLST, DLX1, DLX2, DMAC2L, DMAP1, DMBT1, DMC1,
DMKN, DMP1, DMRT3, DMRTA1, DMRTC2, DMTF1, DMWD, DMXL1, DMXL2, DNA2, DNAAF19, DNAAF3, DNAAF5, DNAAF8, DNAH14, DNAH3, DNAH6, DNAH7, DNAI1, DNAI2, DNAI7, DNAJA1, DNAJA2, DNAJA3, DNAJB1,
DNAJB12, DNAJB14, DNAJB2, DORIP1, DRC2, EOLA1, EOLA2, EPCIP-AS1, EPOP, ESS2, FAM174C, FAM241A, FERRY3, FIMP1, FIRRM, FMC1, FNDC11, FSAF1, GATD3, GET3, GOLM2, GON7, GPAT4, GRK2, GRK3,
GSDME, HAPSTR1, HDHD5, HDIP1, HIKESHI, HPF1, IFT38, ILRUN, INTS13, INTS15, KICS2, KNL1, KYAT3, LIAT1, LINC02693, LINC02716, LINC02817, LINC02872, LINC02908, LINC02913, LINC03122, LTAP1, MAB21L4, MACIR, MAIP1,
MAPDA, MCUB, MIA2, MIR4453HG, MISO1, MIX23, MOSMO, MRNIP, MTNAP1, MTRES1, NAXE, NCBP3, NICOL1, NKAPD1, NOCT, NOPCHAP1, ODAD1, ODAD2, ODAD3, ODAPH, ODR4, PALM2AKAP2, PAXX, PCOTH, PEX39,
PGGHG, PIERCE1, PJVK, PRMT2IP, QNG1, QTGAL, RAB5IF, RBIS, REX1BD, RIGI, RIMOC1, RIOX1, RLIG1, RMC1, RMP64, RPP38-DT, RTL10, RTRAF, RUSF1, SAMTOR, SAXO5, SELENOH, SGF29, SHFL, SLC49A4,
SLF1, SLIRP-OT1, SNHG32, SOFU1, SPACA9, SPATA31H1, SPINDOC, SPMIP2, SPMIP7, SPOUT1, SPRING1, STMP1, SVBP, TEDC1, TEDC2, TERB1, TEX44, TEX55, TEX56P, TLE5, TMEM121B, TMEM266, TMEM267, TMEM268, TOP6BL,
TRAPPC14, TRIR, TRMO, TSLIG2, TWNK, UTP4, VPS35L, VPS50, XTBD1, YJU2, YWHAH-AS1, ZFTRAF1, ZNF22-AS1

Set: EZH2_T-cell acute lymphoblastic leukemia_hg19_1
